Organism: Homo sapiens
Source: MSigDB 2026.2.Hs, GO biological process

Members (386):
FUS THRAP3 DAZ1 MIR223 LSM3 NBAS MIR329-1 PRRC2B MIR517A ANGEL2 EXOSC3 MIR142 MEX3D DXO A1CF VIM MTDH MIR18A SNRPE MIR145 MIR485 MIR340 MIR195 PATL1 CPSF2
ELAVL4 N4BP2 TENT4B RC3H2 MIR320A SNRPB MIR181B1 MIR20A GTSF1 MIR211 MIR204 MAGOHB MAPK14 PRRC2A PNRC2 DIS3L EXOSC6 PUM2 SAMD4A MIR185 SWT1 PAN2 MIR19A ZC3HAV1 MIR130B
KHNYN MRTO4 TENT2 PABPN1L NCBP2L DCP1B BCLAF1 EIF3E SMG9 CNOT4 LRPPRC SNRPF TRAF2 THORLNC DAZ2 HNRNPAB PARN TENT5A TESK1 PRR5L HBS1L MIR140 PRKCD MIR342 TIRAP
NANOS2 METTL3 NUDT12 DIS3 MYD88 DAZL NORAD CARHSP1 TAF15 MIR24-1 METTL14 LSM1 PATL2 MIR708 MIR4286 RBM33 DAZ3 PNRC1 MIR192 PKP1 HNRNPU SMG1 TUT4 SYMPK SLFN14
ZC3H14 CELF1 SMG8 YTHDF2 TUT7 TENT4A CNOT11 CSDC2 SUPV3L1 HNRNPA0 RC3H1 CSTF2 NUDT16 IREB2 MIR212 CSDE1 SYNCRIP PAIP1 BTG2 TARDBP NT5C3B DAZ4 NYNRIN SENP1 PNN
LSM2 MTPAP MIR106A MIR302C MIR337 HNRNPC EXOSC10 EXOSC7 LSM10 MIR665 TENT5C CNOT3 TENT5B MIR34B CNOT6 PAN3 UPF1 MIR98 LARP4B HSPA1A ALKBH5 ZAR1 SLC11A1 TOB1 TNRC6A
PCBP4 MIR497 CTIF PABPN1 MIR486-1 MIR302A MIR562 NCBP1 FASTKD3 MIR520C LSM7 UPF3A MIR27A PLEKHN1 SNIP1 MEIOC PYM1 FASTK GDNF CNOT7 HSPA1B LSM11 DCP1A MOV10 PIWIL1
RBM38 PDE12 MAPKAPK2 ALYREF MIR191 MIR424 LSM4 NPM1 MIR103B1 MIR206 SKIC8 YBX3 SLIRP ZCCHC7 MIR326 RBM47 PDE6C AGO1 ATM ERN1 RIDA MIR181A2 SNRPG CNOT1 CNOT8
PNLDC1 FMR1 MIRLET7A1 MIR365A MIR125A SKIC2 UPF2 QKI BICC1 DHX9 RNPS1 TRAF3IP2 APOBEC1 SNW1 EIF4A3 GSPT1 VIP DCPS TTC5 MIR23A MIR93 DDX5 FXR2 CRYZ TRIM71
LSM6 MIR146A XRN2 SND1 ZFP36 MIR181C MIR214 FASTKD5 LARP1 CIRBP MIR193A EDC3 MIR30B SMG6 CNOT9 AGO2 NRDE2 EIF4ENIF1 L1TD1 IGF2BP1 RBM24 EXOSC5 YTHDF3 CNOT6L NCBP2
NANOS3 MIR517C XRN1 MIR151A ROCK1 NOCT CPSF3 MIR495 CACNG7 MAGOH SMG5 ANGEL1 MIR20B MIR1-1 MIR543 EXOSC2 LSM5 MIR544A RBM46 MIR663A FASTKD2 CAPRIN1 SKIC3 MIR655 DHX36
DHX34 PELO FTO DIS3L2 EDC4 SMG7 MIR27B MIR133A1 RNH1 FAM76B FBLL1 TUT1 SSB NBDY MIR149 HNRNPD MIR130A AGO3 DND1 TENT5D PIWIL2 MIR491 EXOSC9 CNOT10 MIR483
MIRLET7B UPF3B MIR9-1 TRAF5 EXOSC1 CASC3 ZFP36L2 MIR200B PIAS4 ZC3H12C MIR203A IKBKE PABPC1 FASTKD4 ZC3H12B E2F1 TNRC6B FASTKD1 EXOSC4 ELAVL1 IGF2BP3 MIR135B MIR125B1 MIR19B1 KHSRP
DCP2 MIR501 MIR137 MIR210 CNOT2 ADARB2 PRKCA ARID5A MIR885 PUM1 CNOT12 ZC3H12A MIR519D MIR190B MIR181D AGO4 GTPBP1 MIR373 ROCK2 MIR625 MIR200C DDX6 FXR1 PNPT1 NANOS1
CPEB3 MIR106B MIR199B SNRPD3 MIR128-1 METTL16 PKP3 NICOL1 TNRC6C MIRLET7E HELZ EXOSC8 MIR608 YTHDF1 MIR519A1 AKT1 IGF2BP2 MIR29B1 MIRLET7C SRSF1 YBX1 MIR96 ZC3H12D LSM14B MIR26B
SAMD4B GIGYF2 BOLL RBM8A AXIN2 ZFP36L1 LARP1B APEX1 MIR100 SERBP1 MIR423

Set: GOBP_MRNA_CATABOLIC_PROCESS
mRNA catabolic process
Exact source: GO:0006402
